Organism: Homo sapiens
Source: CellMarker 2.0
Tissue: Brain
Condition: Glioma

Marker genes (1):
- SMN1 (survival of motor neuron 1, telomeric): reported as SMA; experiment (PMID 33258947)

Cell type: Myofibroblast, Brain, Glioma
Cell Ontology: CL:0000186
Papers: Conditional reprogramming culture conditions facilitate growth of lower-grade glioma models. Neuro-oncology 2020 (PMID 33258947)
